Phenotype: T-shaped cell during G0 to G2 transition
Species: Schizosaccharomyces pombe
Database: PomBase single-locus phenotype annotations
Description: A cell morphology phenotype in which a new growth zone forms along the lateral portion of the cell (often in the middle) before septation, such that a single cell grows in the form of the letter T, when the cell undergoes transition from G0 phase to G2. Cell length is normal.
Identifier: FYPO:0005792
Synonyms: cell morphology, T shaped during G0 to G2 transition; T-shaped cell during cell cycle re-entry at G2; T-shaped cell during cell quiescence to G2 transition; T-shaped cell during exit from cell quiescence into G2; T-shaped cell during quiescence to G2 transition; T-shaped cell during recovery from quiescence following G2 arrest
Parent terms: is a T-shaped cell during recovery from quiescence

Genes whose perturbation gives this phenotype (1):
- tip1 (CLIP170 family protein Tip1): tip1delta (deletion, microscopy) PMID:11007487
